# HYLS1

Organism: Homo sapiens
Source: miEAA, miRTarBase mature

microRNAs (3):
hsa-miR-215-5p, hsa-miR-1303, hsa-miR-192-5p
